Organism: Rattus norvegicus
Source: Gene Ontology annotations
Aspect: biological process
Evidence codes: ISO sequence orthology

Genes annotated directly: acts upstream of or within, ISO (4):
Agbl4, Klf4, Ttll1, Ttll4

GO term: regulation of blastocyst development
Any process that modulates the frequency, rate or extent of blastocyst development.
Identifier: GO:0120222
Parent terms: is a regulation of developmental process
Regulates: regulates blastocyst development
